Gene set: NCI-H211
Species: Homo sapiens
Database: Harmonizome dataset Sanger Dependency Map Cancer Cell Line Proteomics
Description: cell line derived from Small Cell Lung Carcinoma Tumour (Cell Model Passports, SIDM00704)
Link: https://cellmodelpassports.sanger.ac.uk/passports/SIDM00704
Set type: cell line
Association: gene-cell line associations by differential expression of genes across cell lines
Measurement: protein expression by mass spectrometry

Higher abundance (99):
- ACSL4 (acyl-CoA synthetase long chain family member 4)
- ACYP1 (acylphosphatase 1)
- ANXA4 (annexin A4)
- ATAD2 (ATPase family AAA domain containing 2)
- ATL2 (atlastin GTPase 2)
- BCL2 (BCL2 apoptosis regulator)
- C1orf35 (chromosome 1 open reading frame 35)
- C8orf33 (chromosome 8 open reading frame 33)
- C8orf82 (chromosome 8 open reading frame 82)
- CD2BP2 (CD2 cytoplasmic tail binding protein 2)
- CDC40 (cell division cycle 40)
- CDC73 (cell division cycle 73)
- CDK18 (cyclin dependent kinase 18)
- CELF1 (CUGBP Elav-like family member 1)
- CIRBP (cold inducible RNA binding protein)
- CNTRL (centriolin)
- CSF3 (colony stimulating factor 3)
- CYB5A (cytochrome b5 type A)
- DDX23 (DEAD-box helicase 23)
- DDX28 (DEAD-box helicase 28)
- DDX5 (DEAD-box helicase 5)
- DERL1 (derlin 1)
- EBAG9 (estrogen receptor binding site associated antigen 9)
- ELAVL1 (ELAV like RNA binding protein 1)
- FMR1 (fragile X messenger ribonucleoprotein 1)
- FUS (FUS DNA/RNA binding protein)
- FYTTD1 (forty-two-three domain containing 1)
- GCA (grancalcin)
- GLRX5 (glutaredoxin 5)
- GLUL (glutamate-ammonia ligase)
- GMFB (glia maturation factor beta)
- GSR (glutathione-disulfide reductase)
- HEBP1 (heme binding protein 1)
- HMGB3 (high mobility group box 3)
- HNRNPA0 (heterogeneous nuclear ribonucleoprotein A0)
- HNRNPD (heterogeneous nuclear ribonucleoprotein D)
- HNRNPL (heterogeneous nuclear ribonucleoprotein L)
- HNRNPM (heterogeneous nuclear ribonucleoprotein M)
- HNRNPU (heterogeneous nuclear ribonucleoprotein U)
- HSPA2 (heat shock protein family A (Hsp70) member 2)
- HSPG2 (heparan sulfate proteoglycan 2)
- ILF3 (interleukin enhancer binding factor 3)
- ISG20L2 (interferon stimulated exonuclease gene 20 like 2)
- ITPR2 (inositol 1,4,5-trisphosphate receptor type 2)
- LOC105376464
- LOC105376559
- LUC7L2 (LUC7 like 2, pre-mRNA splicing factor)
- MRGBP (MRG domain binding protein)
- MTA3 (metastasis associated 1 family member 3)
- NDUFAF4 (NADH:ubiquinone oxidoreductase complex assembly factor 4)
- NEURL4 (neuralized E3 ubiquitin protein ligase 4)
- NSF (N-ethylmaleimide sensitive factor, vesicle fusing ATPase)
- NSMCE4A (NSE4A component of SMC5/6 complex)
- NUCLEOLIN (nucleolin multifunctional protein)
- NUDCD1 (NudC domain containing 1)
- PARP1 (poly(ADP-ribose) polymerase 1)
- PHIP (PHIP subunit of CUL4-Ring ligase complex)
- PLAG1 (PLAG1 zinc finger)
- PLCB2 (phospholipase C beta 2)
- POU3F4 (POU class 3 homeobox 4)
- PPIG (peptidylprolyl isomerase G)
- PRKRA (protein activator of interferon induced protein kinase EIF2AK2)
- PRPF6 (pre-mRNA processing factor 6)
- PSME4 (proteasome activator subunit 4)
- PVR (PVR cell adhesion molecule)
- RAB6A (RAB6A, member RAS oncogene family)
- RBM15 (RNA binding motif protein 15)
- RBM38 (RNA binding motif protein 38)
- RSF1 (remodeling and spacing factor 1)
- SAMD4B (sterile alpha motif domain containing 4B)
- SFPQ (splicing factor proline and glutamine rich)
- SLC12A2 (solute carrier family 12 member 2)
- SLIRP (SRA stem-loop interacting RNA binding protein)
- SRBD1 (S1 RNA binding domain 1)
- SRPK1 (SRSF protein kinase 1)
- SRRM1 (serine and arginine repetitive matrix 1)
- SRSF1 (serine and arginine rich splicing factor 1)
- SRSF3 (serine and arginine rich splicing factor 3)
- SSBP1 (single stranded DNA binding protein 1)
- STAU2 (staufen double-stranded RNA binding protein 2)
- STRN (striatin)
- TATDN1 (TatD DNase domain containing 1)
- TFAM (transcription factor A, mitochondrial)
- TIA1 (TIA1 cytotoxic granule associated RNA binding protein)
- TIMM13 (translocase of inner mitochondrial membrane 13)
- TRBV7-1 (T cell receptor beta variable 7-1 (non-functional))
- TRMT1L (tRNA methyltransferase 1L)
- TSLIG3A (tRNA splicing ligase complex subunit 3A)
- TUBB2B (tubulin beta 2B class IIb)
- UBTF (upstream binding transcription factor)
- UCHL5 (ubiquitin C-terminal hydrolase L5)
- VPS4B (vacuolar protein sorting 4 homolog B)
- XRCC1 (X-ray repair cross complementing 1)
- YLPM1 (YLP motif containing 1)
- YPEL5 (yippee like 5)
- YTHDF1 (YTH N6-methyladenosine RNA binding protein F1)
- ZC3H11A (zinc finger CCCH-type containing 11A)
- ZGPAT (zinc finger CCCH-type and G-patch domain containing)
- ZNF512B (zinc finger protein 512B)

Lower abundance (97):
ALG5, RNF185, BAG3, LRP10, FAF2, APPL2, PCID2, ANKH, COL5A2, URB1, HEXA, ISOC2, TNIK, GDE1, ZC3H7B, HMG20A, RB1, SLC35B2, CLPTM1L, S100A6, SCAMP3, ARL6IP5, PRR3, GNPDA1, VPS37A,
AP1G2, EIF4ENIF1, TST, GBP1, COA1, GHDC, TRIM56, PDIA6, STIM2, SYNE3, NOAZFP, GGT7, NUP85, CLTB, PIK3R2, TMT1B, SIRT1, CLCN3, HRCT1, ARFGAP3, SDC4, SENP3, SLC29A1, PCDH1, ICMT,
DENND4C, ASCL1, RGS19, P3H2, RCOR1, TFAP2D, CREG1, SACK1B, LPGAT1, RNF181, NAT14, ELP2, RPP25L, LDAH, APLP2, PLA2G15, LRSAM1, CHML, PML, FHL3, CACNA2D1, RAB13, VIS1, VWA1, ASL,
GNG12, GBF1, CLIC3, LMAN2, NT5DC3, MRFAP1, SPDL1, TMOD3, RAB1C, PLEKHA2, PLXNA1, LOC100128898, PET100, HACL1, QSOX2, FBXL18, ACOT8, CDS2, MCUR1, LOC100131158, RPL37, SRSF2
